# positive regulation of ureteric bud formation

Organism: Mus musculus
Source: Gene Ontology annotations
Aspect: biological process
Evidence codes: IEA electronic annotation; IMP mutant phenotype; ISO sequence orthology; ISS sequence or structural similarity

Any process that increases the rate or extent of the developmental process pertaining to the initial formation of the ureteric bud from the Wolffian duct.

Genes annotated directly (4):
- Gata3 (GATA binding protein 3): involved in, IMP PMID:19112489
- Gdnf (glial cell line derived neurotrophic factor): involved in, ISS; IEA; ISO
- Six1 (sine oculis-related homeobox 1): involved in, IMP PMID:17300925
- Six4 (sine oculis-related homeobox 4): involved in, IMP PMID:17300925

Identifier: GO:0072107
Parent terms: is a regulation of ureteric bud formation; is a positive regulation of animal organ morphogenesis; is a positive regulation of epithelial tube formation
Regulates: positively regulates ureteric bud formation
